Phenotype: hairless tail
Species: Mus musculus
Database: Mouse Genome Informatics, Mammalian Phenotype annotations of single-gene genotypes
Description: the tail is devoid of hair
Identifier: MP:0010233
Synonyms: absent tail hair; glabrous tail
Parent terms: is a abnormal tail morphology

Genes whose perturbation gives this phenotype (3):
- Eda (ectodysplasin-A): Eda<Ta>/Eda<Ta> PMID:13103353; Eda<Ta>/Y PMID:13103353; Eda<Ta-9J>/Y; 14 more
- Hoxc13 (homeobox C13): Hoxc13<tm1Mrc>/Hoxc13<tm1Mrc> PMID:9420327; Hoxc13<tm2Mrc>/Hoxc13<tm2Mrc> PMID:9420327
- Edar (ectodysplasin-A receptor): Edar<dl>/Edar<dl> PMID:5361555; Edar<Dl-slk2H>/Edar<Dl-slk2H>
